Gene list: cortical actin cytoskeleton (GO:0030864)
Species: Drosophila melanogaster
Database: FlyEnrichr library GO Cellular Component 2018
Set type: genes annotated to a Gene Ontology cellular component

Genes (16):
Shroom, Hip1, Cortactin, Abp1, Tm1, flr, capt, l(2)gl, Vrp1, alpha-Spec, WASp, beta-Spec, RhoGEF2, kst, cpa, Khc
